Organism: Homo sapiens
Source: Harmonizome dataset DisGeNET Gene-Disease Associations
Set type: disease
Association: gene-disease associations curated from genetic association studies
Measurement: genetic association by data aggregation from genome-wide association and other genetic association studies

Genes (40):
- ACTB (actin beta)
- ACVRL1 (activin A receptor like type 1)
- ALK (ALK receptor tyrosine kinase)
- AR (androgen receptor)
- CCN2 (cellular communication network factor 2)
- CD34 (CD34 molecule)
- COL1A1 (collagen type I alpha 1 chain)
- CTNNB1 (catenin beta 1)
- DES (desmin)
- ESR1 (estrogen receptor 1)
- ESR2 (estrogen receptor 2)
- F13A1 (coagulation factor XIII A chain)
- FAS (Fas cell surface death receptor)
- FOLH1 (folate hydrolase 1)
- HIF1A (hypoxia inducible factor 1 subunit alpha)
- HSP90B1 (heat shock protein 90 beta family member 1)
- IGF1 (insulin like growth factor 1)
- IGF2 (insulin like growth factor 2)
- IL1A (interleukin 1 alpha)
- IL1B (interleukin 1 beta)
- KRT31 (keratin 31)
- MDM2 (MDM2 proto-oncogene)
- MME (membrane metalloendopeptidase)
- MMP11 (matrix metallopeptidase 11)
- MMP12 (matrix metallopeptidase 12)
- MMP21 (matrix metallopeptidase 21)
- MMP23B (matrix metallopeptidase 23B)
- MTOR (mechanistic target of rapamycin kinase)
- NKX2-1 (NK2 homeobox 1)
- PDGFB (platelet derived growth factor subunit B)
- SLPI (secretory leukocyte peptidase inhibitor)
- SOX9 (SRY-box transcription factor 9)
- SQSTM1 (sequestosome 1)
- STK11 (serine/threonine kinase 11)
- TGFB1 (transforming growth factor beta 1)
- TGFBR2 (transforming growth factor beta receptor 2)
- TNFRSF8 (TNF receptor superfamily member 8)
- TP53 (tumor protein p53)
- TTF1 (transcription termination factor 1)
- VEGFA (vascular endothelial growth factor A)

Gene list: Cutaneous Fibrous Histiocytoma
Link: https://www.disgenet.org/browser/0/1/0/C0002991
